# Tonsil-L2-C1Q HLA Macrophages

Organism: Homo sapiens
Source: Enrichr library Azimuth 2023
Set type: marker genes of a cell type
Resource: https://azimuth.hubmapconsortium.org/

Genes (9):
C1orf54, C1QA, C1QB, C1QC, FCER1G, FCGR3A, LMNA, OLFML2B, SLAMF8
